ZNF843 (zinc finger protein 843)
Homo sapiens, ChEA3 tissue library, heart

Content: genes co-expressed with the factor in samples of this tissue

Co-expressed genes (300):
TRAPPC9 PHF7 MADD MPI SVIL VMAC TMEM86A DIXDC1 SATB1 PDZRN3 ALKBH5 SNX21 TFDP2 LAMB2 ZKSCAN8P1 CUL9 PPFIA4 YPEL2 SRCIN1 CAPS OR13E1P PGPEP1 MAN1C1 ANGEL1 MFSD11
DPH1 DPF3 GPR157 MYADML2 ZBTB25 ZNF862 C15orf40 GOLIM4 CASP9 IQSEC1 FOXJ2 STRC GBF1 CAMK2A FAXDC2 MASP1 SPATA25 CAND2 ZXDC HDAC4 POFUT4 H6PD PLAAT1 EXTL3 PGM1
SPEG MEF2C MYO18A RREB1 ASB2 RSPH3 ALPK2 DDX19A ARL11 RP11-486A14.1 BBS1 UNC79 ENOX2 EEF2K PYGM FBH1 C19orf67 PTK6 FOXJ3 ARHGEF9 FAM13A PXMP4 AP3S2 ARPIN-AP3S2 LYSMD1
ASAP3 LIAS CBFA2T2 YY1AP1 ANKRD16 OBSL1 TMEM120B SLC12A6 NMNAT1 BORCS5 CRAT NOA1 ACP6 LY9 TRUB2 LONP2 DUSP28 ESRRB MTFMT NATD1 ANKZF1 ARHGAP6 SLC27A1 TCEANC2 IBA57
SCAND2P ZNF554 ALDH1L1 TARS2 GYS1 CLPX LTBP1 GPI SNAI3 MTR COL22A1 PANK4 MEGF8 ABCA2 LINC02210 ENTREP1 ZCCHC24 NICN1 MEF2D CH17-472G23.4 RP11-192H23.4 TOB1 GTF2IRD2B ACTN3 PRDM16
JMY SFXN5 C10orf71 PTCD2 RCSD1 FEM1A PHKA2 OSBPL2 RBSN SMARCA2 PRKCH RBM24 CAPN3 LRP4 WDR37 PDCD6IPP2 AGAP1 ACKR2 RINL NEIL1 ASB8 DUSP8P1 ZNF197 OBSCN HDAC9
CACNG6 GPHN NFATC2 CRYZL1 PHKA1 ATP1A4 GAPDHP42 WDR91 AKT2 CASZ1 OSBP NOTO TMEM192 CYP2D6 LIX1L SSBP2 LURAP1 DNAAF9 BORCS8 HOMEZ ARL10 SSH2 STX16-NPEPL1 CCDC40 PKMP3
RPTOR CRY2 MTO1 IQCE TSPOAP1 ARPIN MITF PPP1R3E KCTD18 MAPKBP1 ILDR2 FSD2 CADPS ZC3H8 KIF13A ZNRF2 WDR59 SAR1B FBXO42 FHIT EZH1 RALGPS1 DPP3P2 ZZEF1 MIDEAS
ANKFY1 GTF3C1 BNIP3 RDH13 ATP1B1 AKAP3 GALT UBAP1L SESN1 SORCS3 COX15 SGPP2 MIA2 TNIP1 HK1 KCNIP4 ZNF710 FBXW11 CIPC SPACA9 RP11-1348G14.1 MOAP1 ANKMY2 MIEF2 SLC25A42
DZIP3 SYTL3 KIF1B AHCYL2 ATXN1 CNDP1 MCM3AP B4GAT1 SLC37A2 RTL6 CAP2 DNAJC18 IRS1 TMCC1 SRGAP3 FAN1 VWA8 DIS3L KLHL30 SOCS7 DCAF8 CACNB1 UNC45B SLC47A1 UVSSA
PPP2R3A BZW2 ARHGEF11 RXRG ACSF2 THRA POPDC3 PACS2 RP11-730A19.5 CCDC8 SLC20A2 IVD GARNL3 LMTK2 JPH2 ATP6V0A1 SDHAF4 COL11A2 CTD-3105H18.14 ASXL2 CEP104 COX18 EFL1 ATP1A1 L3MBTL1
TMEM38A ITGAD TCTN1 TARS3 PYGB BNIP3P37 P4HTM AUH KCNQ5 RBFOX2 PCDHB13 SEMA4D ADRA2B NUMA1 YY1 LYRM9 MAP6D1 RP11-809N15.3 METTL21A KLHL14 ARK2C SETDB2 DHTKD1 IFT172 SCO1
